Organism: Canis lupus familiaris
Source: Gene Ontology annotations
Aspect: biological process
Evidence codes: IBA biological aspect of ancestor

Genes annotated directly (1):
- SVEP1 (sushi, von Willebrand factor type A, EGF and pentraxin domain containing 1): involved in, IBA

Further genes annotated to more specific terms (9):
FOXC2, CCBE1, BMPR2, PTPN14, PROX1, SOX18, PDPN, TIE1, LGALS8

GO term: lymph vessel morphogenesis
The process in which the anatomical structures of lymph vessels are generated and organized. The lymph vessel is the vasculature carrying lymph.
Identifier: GO:0036303
Parent terms: is a anatomical structure morphogenesis; part of lymph vessel development
Child terms with annotated genes: lymphangiogenesis (8); lymphatic endothelial cell migration (1)
